Mumps virus V protein (gene: V/P)
Homo sapiens, Enrichr library Virus-Host PPI P-HIPSTer 2020

Set type: human proteins that interact, or are predicted to interact, with a virus or viral protein
Resource: http://phipster.org/

Genes (13):
DDB1, EP300, GRB2, SFN, SRC, STAT1, STAT3, YWHAB, YWHAE, YWHAG, YWHAH, YWHAQ, YWHAZ
